Organism: Homo sapiens
Source: ChEA3 tissue library, adipose
Content: genes co-expressed with the factor in samples of this tissue

Co-expressed genes (300):
CERCAM, GRIN2D, LOXL1, CREB3L1, LOX, PRAF2, EMILIN1, PLOD1, GPX8, TLCD3A, RPL29P19, DDAH1, COL6A1, PDIA5, TPM2, TMEM240, FKBP10, P3H3, BAX, C12orf75, NRSN2, NT5DC2, CHPF2, IGF2BP2, COL1A2,
TMED3, FN1, C9orf50, MARVELD1, BRSK1, S100A3, SLC39A13, POFUT2, CKAP4, FNDC10, TCEAL3, COL6A2, COL1A1, TRPV4, PCOLCE, BASP1, SERP2, P3H1, LAYN, P3H4, COL3A1, ITGBL1, MAGED1, OSTC, PFN2,
CALU, CNN2, ARSJ, RAB34, SLC35B2, MFAP2, TMEM171, TMEM263, MEIS3, PYCR1, FBLIM1, FZD2, MINAR1, P4HA2, PTX3, SEC24D, SOX12, KIF3C, EMP3, FOXD1, SSR4P1, SMPD1, SLC6A9, NAT14, B3GNT9,
LOXL2, ANKRD34A, MARCHF4, CLEC11A, RHCE, NIPAL3, ADAMTS2, RAI14, CPLANE2, REXO2, ZNF425, CHST14, TSPAN5, COMT, NUDT11, SEC61A1, SERPINH1, MYDGF, ERCC2, IKBIP, CLIP3, LRRC42, SCARF2, KDELR2, ADAMTS7,
THY1, EFEMP2, ULBP2, PIK3R2, MTX1LP, DDOST, PDLIM7, CFAP184, MBOAT7, PLIN3, SERINC2, SCRN1, ENTREP3, TENT5B, ARMCX2, GALNT5, RTL8B, PLOD3, SLC16A3, PHETA2, COL5A1, CDC42EP5, TRNP1, ARF4, GARS1,
VASN, RP11-302B13.1, GPX7, WNT5B, VDR, CCNE1, PDLIM2, SLC35A2, TPM4, SHISA4, TGFB1I1, NCDN, CNTNAP1, FTCD, VKORC1, RCN3, CARM1, SMARCA1, GALNT2, HIF1A, ZYX, ALPK2, NXN, PRKD1, KCTD17,
QSOX1, MYPOP, MGARP, ZMAT3, P4HB, SLC45A1, MGAT4B, KDELR3, ADM2, ZFP69B, GOLM1, PANX2, IFI27L2, TRAM2, FHL3, PPME1, CCDC74B, CCDC74A, MNMIP1, ERBB2, SLC9D1, RP11-359E7.3, GPR176, MAGED4B, ALDH18A1,
NPAS1, POGLUT2, TFG, LRP10, P4HA1, COL5A2, TAX1BP3, MRC2, RAB11FIP5, SYDE1, OXTR, MFGE8, AC234582.2, TCEAL9, CLSTN1, CCDC8, GPSM1, DEPDC7, CBARP, ALDH1L2, HCN2, SSTR1, CHID1, HHIPL1, SLC2A10,
FAM3C2P, CHPF, PPIC, FOXL1, ZNF408, GPC1, ZNF497, GNB3, TMED9, PTK7, CHAC1, NIBAN2, BMP1, SH3GL1, LRRC8E, ACTN1, RPS6KA2, DYNLT2B, KLF16, COL8A1, ZBTB12, RECK, TMEM115, FIBCD1, PRKCSH,
TOR1A, SPRN, SDF4, ELOVL4, FHL2, WDR1, DUX4L26, FRMPD4, RPS2, AC018755.16, YIPF5, PDLIM4, EPS8L2, RPL17P50, DOK4, ITM2C, SLC2A1, KCNK2, FAM131B, POPDC3, KDELR1, ARMC12, SHMT2, FKBP14, RP11-196G11.1,
EVA1B, SPATC1L, CCN2, PLXNA3, SLC39A7, EVA1A, RELL2, TTYH3, PODNL1, GPR173, TRAF7, PRR16, SIX2, ADAM9, FOXC2, SEC13, MAN1B1, C11orf87, TM9SF4, ULBP1, ZNF668, LRRC73, FKBP1B, ANXA2P1, COPB2,
TRPC4, WASF1, CMKLR2, ARSB, FSCN1, APCDD1L, GGN, ELK1, SUMO2P17, PRSS23, EVC, GALNT10, BEX3, MAGED4, ASPHD1, CKLF-CMTM1, IFNWP19, LMAN2, AFAP1, LMO7, FLNC, RPL14P1, SNAI2, RP13-608F4.5, CANT1

Transcription factor: ARID3C (AT-rich interaction domain 3C)
